microRNA set: HN1
Species: Homo sapiens
Database: miEAA, NPInter mature

microRNAs (123):
hsa-miR-101-3p, hsa-miR-103a-2-5p, hsa-miR-106a-3p, hsa-miR-106b-3p, hsa-miR-1226-3p, hsa-miR-1248, hsa-miR-1255a, hsa-miR-1255b-5p, hsa-miR-127-3p, hsa-miR-1299, hsa-miR-132-3p, hsa-miR-1324, hsa-miR-142-3p, hsa-miR-143-3p, hsa-miR-144-3p, hsa-miR-1470, hsa-miR-154-3p, hsa-miR-15b-5p, hsa-miR-16-1-3p, hsa-miR-17-3p, hsa-miR-183-3p, hsa-miR-186-3p, hsa-miR-195-3p, hsa-miR-196b-3p, hsa-miR-198,
hsa-miR-202-3p, hsa-miR-20a-3p, hsa-miR-20b-3p, hsa-miR-21-3p, hsa-miR-2116-3p, hsa-miR-212-3p, hsa-miR-212-5p, hsa-miR-214-3p, hsa-miR-216b-5p, hsa-miR-218-1-3p, hsa-miR-22-3p, hsa-miR-2277-3p, hsa-miR-2278, hsa-miR-26b-3p, hsa-miR-27b-3p, hsa-miR-29a-3p, hsa-miR-29b-2-5p, hsa-miR-29c-3p, hsa-miR-302a-3p, hsa-miR-302b-3p, hsa-miR-302c-3p, hsa-miR-302d-3p, hsa-miR-302e, hsa-miR-3065-3p, hsa-miR-3120-3p,
hsa-miR-3121-3p, hsa-miR-3133, hsa-miR-3155a, hsa-miR-3167, hsa-miR-3187-5p, hsa-miR-335-3p, hsa-miR-338-3p, hsa-miR-340-3p, hsa-miR-342-3p, hsa-miR-372-3p, hsa-miR-373-3p, hsa-miR-375-3p, hsa-miR-376a-3p, hsa-miR-376b-3p, hsa-miR-378a-3p, hsa-miR-378b, hsa-miR-378c, hsa-miR-382-3p, hsa-miR-384, hsa-miR-422a, hsa-miR-424-5p, hsa-miR-4261, hsa-miR-4274, hsa-miR-4291, hsa-miR-4311,
hsa-miR-432-3p, hsa-miR-455-3p, hsa-miR-484, hsa-miR-485-3p, hsa-miR-493-3p, hsa-miR-494-3p, hsa-miR-497-3p, hsa-miR-503-3p, hsa-miR-512-3p, hsa-miR-513b-5p, hsa-miR-519a-3p, hsa-miR-519b-3p, hsa-miR-519c-3p, hsa-miR-519d-3p, hsa-miR-520a-3p, hsa-miR-520b-3p, hsa-miR-520c-3p, hsa-miR-520d-3p, hsa-miR-520e-3p, hsa-miR-520f-3p, hsa-miR-526b-3p, hsa-miR-548u, hsa-miR-5590-3p, hsa-miR-569, hsa-miR-570-3p,
hsa-miR-589-3p, hsa-miR-595, hsa-miR-597-5p, hsa-miR-603, hsa-miR-605-5p, hsa-miR-610, hsa-miR-634, hsa-miR-636, hsa-miR-641, hsa-miR-642a-5p, hsa-miR-648, hsa-miR-649, hsa-miR-665, hsa-miR-670-5p, hsa-miR-7-1-3p, hsa-miR-7-2-3p, hsa-miR-761, hsa-miR-770-5p, hsa-miR-875-3p, hsa-miR-876-3p, hsa-miR-922, hsa-miR-93-3p, hsa-miR-944
